Organism: Homo sapiens
Source: CellMarker 2.0
Tissue: Milk
Condition: normal

Marker genes (2):
- NR4A3 (nuclear receptor subfamily 4 group A member 3): experiment (PMID 35377806)
- REL (REL proto-oncogene, NF-kB subunit): experiment (PMID 35377806)

Cell type: Dendritic cell, Milk
Cell Ontology: CL:0000451
Papers: Cellular and transcriptional diversity over the course of human lactation. Proceedings of the National Academy of Sciences of the United States of America 2022 (PMID 35377806)
